# ubiquitin-like ligase-substrate adaptor activity

Organism: Rattus norvegicus
Source: Gene Ontology annotations
Aspect: molecular function
Evidence codes: IBA biological aspect of ancestor; IEA electronic annotation; ISO sequence orthology; ISS sequence or structural similarity

The binding activity of a molecule that brings together a ubiquitin-like ligase (including ubiquitin ligase and UFM1 ligase) and its substrate. Usually mediated by F-box BTB/POZ domain proteins.

Genes annotated directly (1):
- Appbp2 (amyloid beta precursor protein binding protein 2): enables, ISS; ISS (part of ubiquitin-dependent protein catabolic process via the C-end degron rule pathway); IBA; IEA; 1 more

Genes annotated directly: enables, IBA (52):
Asb10, Asb14, Asb16, Asb18, Ccin, Enc1, Fbxl20, Fbxl21, Fbxl22, Fbxo22, Fbxw4, Kbtbd12, Kbtbd3, Kbtbd7, Kbtbd8, Klhl10, Klhl11, Klhl12, Klhl17, Klhl20, Klhl21, Klhl23, Klhl24, Klhl28, Klhl29,
Klhl30, Klhl36, Klhl38, Klhl4, Klhl40, Klhl41, Klhl7, LOC120103107, LOC134481896, LOC134481897, Pramef12, Pramef17, Pramef20, Pramef20l1, Pramef25, Pramef8, Pramef8l2, Pramel, Pramel34, Pramel36, Pramel36l1, Pramel38, Pramel53, Pramel53l1, Pramel6,
Pramel7, Pramex2

Genes annotated directly: enables, ISO (26):
- Rhobtb2 (Rho-related BTB domain containing 2)
- Fbxl19 (F-box and leucine-rich repeat protein 19)
- Spsb3 (splA/ryanodine receptor domain and SOCS box containing 3)
- Fbxo32 (F-box protein 32)
- Ccnf (cyclin F)
- Pnkp (polynucleotide kinase 3'-phosphatase)
- Kctd13 (potassium channel tetramerization domain containing 13)
- Pcmtd1 (protein-L-isoaspartate (D-aspartate) O-methyltransferase domain containing 1)
- Dcaf1 (DDB1 and CUL4 associated factor 1)
- Rab40c (Rab40c, member RAS oncogene family)
- Skp1 (S-phase kinase-associated protein 1)
- Lztr1 (leucine zipper like post translational regulator 1)
- Paqr3 (progestin and adipoQ receptor family member 3)
- Trpc4ap (transient receptor potential cation channel, subfamily C, member 4 associated protein)
- Ubr4 (ubiquitin protein ligase E3 component n-recognin 4)
- Fbxw8 (F-box and WD repeat domain containing 8)
- Lrrc58 (leucine rich repeat containing 58)
- Fbxw11 (F-box and WD repeat domain containing 11)
- Kctd10 (potassium channel tetramerization domain containing 10)
- Herpud1 (homocysteine inducible ER protein with ubiquitin like domain 1)
- Kif12 (kinesin family member 12)
- Ankrd9 (ankyrin repeat domain 9)
- Zswim8 (zinc finger, SWIM-type containing 8)
- Sel1l (SEL1L adaptor subunit of SYVN1 ubiquitin ligase)
- Smad7 (SMAD family member 7)
- Axin1 (axin 1)

Genes annotated directly: enables, ISS; IBA; IEA; ISO (5):
Arrdc1 Klhl25 Fbxw7 Klhl15 Fem1b

Genes annotated directly: enables, IEA; ISO (26):
- Asb11 (ankyrin repeat and SOCS box containing 11)
- Asb7 (ankyrin repeat and SOCS box-containing 7)
- Asb9 (ankyrin repeat and SOCS box-containing 9)
- Btrc (beta-transducin repeat containing E3 ubiquitin protein ligase)
- Cdc20 (cell division cycle 20)
- Dcaf12 (DDB1 and CUL4 associated factor 12)
- Dcaf13 (DDB1 and CUL4 associated factor 13)
- Ercc8 (ERCC excision repair 8, CSA ubiquitin ligase complex subunit)
- Fbxl2 (F-box and leucine-rich repeat protein 2)
- Fbxl4 (F-box and leucine-rich repeat protein 4)
- Fbxo24 (F-box protein 24)
- Fbxo28 (F-box protein 28)
- Fbxo4 (F-box protein 4)
- Fbxo44 (F-box protein 44)
- Fbxo7 (F-box protein 7)
- Fzr1 (fizzy and cell division cycle 20 related 1)
- Kctd17 (potassium channel tetramerization domain containing 17)
- Klhdc1 (kelch domain containing 1)
- Skp2 (S-phase kinase associated protein 2)
- Smad6 (SMAD family member 6)
- Socs7 (suppressor of cytokine signaling 7)
- Spsb1 (splA/ryanodine receptor domain and SOCS box containing 1)
- Tnfaip1 (TNF alpha induced protein 1)
- Trim55 (tripartite motif-containing 55)
- Wdr77 (WD repeat domain 77)
- Znrd2 (zinc ribbon domain containing 2)

Genes annotated directly: enables, IBA; IEA; ISO (8):
Fem1c Spsb4 Klhl6 Crbn Fbxo38 Fbxo42 Ambra1 Rab40b

Genes annotated directly: enables, IBA; ISO (12):
Det1, Fbxo45, Fbxo9, Kbtbd2, Keap1, Klhl22, LOC100909936, Pramef27, Pramef8l3, Pramel38l2, Pramex1, Sh3bgrl

Genes annotated directly: enables, ISS; IBA; ISO (7):
Cdk5rap3, Fbxo11, Fem1a, Klhl2, Klhl3, Spsb2, Vhl

Genes annotated directly: enables, ISS; IEA; ISO (4):
Armc5, Fbxo3, Klhdc2, Pdcd6

Genes annotated directly: enables, ISS; ISO (7):
Arrdc4, Fbxo31, Fbxo46, Klhdc10, Klhdc3, Pef1, Socs2

Identifier: GO:1990756
Synonyms: protein binding, bridging involved in substrate recognition for ubiquitination; ubiquitin ligase substrate adaptor
Parent terms: is a enzyme-substrate adaptor activity
